Gene list: PMC8262372-jciinsight-6-145346-s014.xlsx-UP genes-Table 1C Refseq Genes Upregulated In IIH SC Adipose Tissue At P 0 05
Species: Homo sapiens
Database: Enrichr library Rummagene signatures
Study: PMC8262372
Set type: gene sets mined from supplementary tables of open-access papers
Resource: https://rummagene.com/

Labelled up (525):
FAT3, BDH1, TEDC1, AGBL3, TBL1Y, HIF3A, PARP12, BCAN, RELCH, BRIP1, MUC3B, FSIP2, ZNF169, PLA2G4A, DHCR24, CDH19, KRABD5, KLHL41, ZBTB5, SLC23A2, SPATA6, PRORP, EPB42, DYNC2H1, GPAM,
PBX1, PCYT1A, C5AR2, COL10A1, RIC1, VPS41, NDST1, EME1, NABP1, HACD2, TDRD9, GARIN1A, ZNF493, DCAF8, EPHB2, FADS2, FAM229A, DMPK, ZHX3, RP1L1, HILPDA, AFAP1L2, RAB43, LRRN3, ENTPD3,
CCZ1B, AGAP2, TTC39B, LNX1, RIGI, DDX17, MAPK10, TGM1, B4GALNT1, QPRT, STX6, EPSTI1, D2HGDH, CASP12, SIN3B, P2RY14, LOXL2, SHPK, PDXK, MFSD8, HBE1, CLCN1, ZNF346, ZNF124, GNMT,
VSIG2, KIF4A, MME, LNX2, ZNF880, TMEM132B, ZNF136, RAD51D, PLAG1, JRK, KCNC3, WDR11, SCRN3, EPG5, B3GALT2, KCNJ1, ARHGEF16, MYO1H, LAIR2, SREBF1, GDA, FZD6, CELF4, GATAD1, EPM2AIP1,
TNFRSF21, TECPR1, H1-0, MTF2, FRY, CLEC1A, MEGF9, CIRSR, TDRD1, SNTB1, KIF4B, SATB2, FAM117B, AKR7L, TP53INP1, HSPA12A, BTAF1, BET1L, AP4E1, GTSE1, MXD3, FMOD, ZNF600, MMP17, ZDHHC24,
AKAP7, ZNF709, LDB1, ARMCX4, DSC2, NUDT16, LMLN, DMAC2L, FAM221A, SKP2, DNAJC18, RANBP3L, STK35, HMGCLL1, AMY2A, SLC16A12, HNRNPU, TSGA10, ZKSCAN8, DIDO1, PDE4C, CPSF6, CIPC, NAALAD2, SPINK5,
FLYWCH2, FGFR3, ADRB3, HSPBAP1, MTMR10, A2M, MUC3A, ZNF385A, IQSEC3, FBXO38, OVGP1, TRIM52, PSD, TBX2, PAPSS1, GPT2, MYO18A, SLC5A4, DDX46, NSD1, RERGL, ANKRD6, PLAT, AMY2B, ARRDC2,
PATL2, TMEM120B, SCD, HROB, CLDN4, CKAP2, HERC6, ZNF670, THSD4, ABCA2, KLHL3, EPB41L4A, HEATR5B, LUC7L3, FCN2, TMEM74B, SLC24A3, TFDP2, ANO5, NHLRC3, IKBKB, TTN, PHF7, NXPH4, SEC31B,
PDCD4, EFHB, UNKL, ACAD11, PLEKHG5, DBI, ATG14, MALT1, SS18L1, SLC6A7, NEBL, KLHDC4, XPNPEP3, ST18, DHFR2, BCAS3, PIGL, PALM2AKAP2, SPEF2, TMEM38A, SCEL, RSAD2, DBNDD1, DNAAF8, NPEPL1,
CASZ1, FGD6, CACNA1H, GPATCH11, AXIN2, TRIM66, CIAO1, IFT81, VWCE, KIF26A, PBK, BBOX1, ENTPD5, DYNLT5, BAIAP2, DHDDS, ACAT2, ACACA, PMS2, TENM2, NTRK3, OLFM2, ENPP5, TRIM56, ADGRL1,
NEU3, GYS1, FER1L6, POLG2, IFI44L, ANKAR, CCNE1, MAB21L1, STK31, CD302, SLC38A11, LDB3, LUC7L2, SERINC5, PTCH1, DCUN1D2, PDCD6IP, DOCK3, FAM219B, KIF27, AMY1B, IFIT2, RNPC3, ZNF23, RASSF4,
KCP, RASAL2, CFAP221, SCARB1, ALDOC, NRIP2, MMP7, SZT2, ACOX1, AFF2, UVSSA, LTF, NFASC, PRUNE2, CECR2, NUP43, NRDE2, PHYHIPL, NCOA3, TCP11L2, CNTN6, MC1R, POLR2J, POLR2M, RBM33,
CTTNBP2, OGT, PNN, PHKA1, GRIA3, CLPX, CREBZF, VIPR1, RAB5IF, ELP3, GPN2, COX15, PABPN1, AACS, KCTD7, TSHR, LANCL2, SENP5, CPNE4, GIT2, COL9A3, ZNF12, MAML1, RBM44, ZDHHC11B,
DPYS, POLR2J2, DLEC1, CMTR1, PER3, ERMARD, ZBTB40, PTCH2, KDM3B, CYP4X1, ADRA2B, MAPK8IP3, ARID4A, CCDC9B, NEMP1, TSC1, GAPVD1, LTB4R, SHOX2, ZNF791, IDH2, TREML1, ANKRD13A, SPTLC3, MAU2,
DNHD1, TBC1D8, FADS1, KRT14, LENG8, DIPK1B, NRXN1, SFRP2, ZFP41, GPR12, RPS6KA2, HTT, TPCN2, DHFR, STX1B, CC2D2B, COL7A1, PHEX, MMP13, AMPH, N4BP2L1, CDR2L, TTC14, CDS2, STX3,
BIRC7, TAOK2, MYRIP, FMO5, MAP7, PLCD4, ATP6V1A, ZKSCAN2, MNMIP1, SLC22A12, ZNF605, PIGQ, PLPPR4, NOS1AP, HRC, FLYWCH1, CDKL1, PIPOX, KHDC4, TBL1X, ABCB9, WSB1, MAP2, NLGN1, STBD1,
OAS2, ZNF629, ABO, ARHGDIG, ALS2CL, CFAP251, PDPR, COBL, GPATCH8, POLR2J3, TNK2, NIPAL2, BTC, SLC35F1, APOE, ANAPC2, TMEM132A, TBCEL, SLC36A2, LRRTM4, PON3, BCLAF3, PARP14, SAMM50, FASN,
GALNT18, MRTFB, AKR7A3, POT1, CIART, GALNT15, DHTKD1, TMEM17, ARHGEF9, TENT5B, MCTS1, UQCC1, CLDN11, UNC93B1, AGFG2, INTS6L, POU2F1, MRE11, ZNF445, DTX1, IFI44, CACNA1A, CCNL2, P2RX1, HBP1,
PKNOX2, NHERF4, POLR2B, ACADSB, FCN1, MYLK4, FYRD1, ZDHHC11, WDR33, PDK1, TM6SF1, POLA2, AMY1A, HOXA11, SHLD2, USP30, ZNF3, ETNK2, NDRG4, TNFAIP6, MYSM1, WNT16, SUGP2, CCZ1, PNISR,
ALX3, AMY1C, SORBS2, NDUFA10, LRRTM2, TREX2, AKR7A2, MAVS, SLC9B1, GLDN, CHI3L1, TNFRSF25, KRT79, ATP8A2, SCN7A, FGF13, B4GALT6, CLDN1, VPS39, SHMT1, LAIR1, ADAMTS6, FBRSL1, CA3, ANKRD29,
SSUH2, ZBTB6, LIMD1, TRAPPC6B, PLEKHG3, ME1, LRCOL1, AGL, DEPDC5, DIP2C, CARF, SPX, SPPL2B, TMEM69, MTIF2, USP19, KIF20B, KLHL27, KIF18B, PYGM, SLC25A12, PCLO, MRPS25, ERBB3, MFSD6
